# GOBP_GAMMA_AMINOBUTYRIC_ACID_SECRETION

Organism: Mus musculus
Source: MSigDB 2026.2.Mm, GO biological process

gamma-aminobutyric acid secretion

Members (23):
- Trpc4 (transient receptor potential cation channel, subfamily C, member 4)
- Htr1b (5-hydroxytryptamine (serotonin) receptor 1B)
- Hrh3 (histamine receptor H3)
- Abat (4-aminobutyrate aminotransferase)
- Gabbr1 (gamma-aminobutyric acid type B receptor subunit 1)
- Slc6a1 (solute carrier family 6 (neurotransmitter transporter, GABA), member 1)
- Cacnb4 (calcium channel, voltage-dependent, beta 4 subunit)
- Htr1a (5-hydroxytryptamine (serotonin) receptor 1A)
- P2rx7 (purinergic receptor P2X, ligand-gated ion channel, 7)
- Trh (thyrotropin releasing hormone)
- Cacna1a (calcium channel, voltage-dependent, P/Q type, alpha 1A subunit)
- Apba1 (amyloid beta precursor protein binding family A member 1)
- Best1 (bestrophin 1)
- Ntsr1 (neurotensin receptor 1)
- Htr2c (5-hydroxytryptamine (serotonin) receptor 2C)
- Slc32a1 (solute carrier family 32 (GABA vesicular transporter), member 1)
- Nf1 (neurofibromin 1)
- Crh (corticotropin releasing hormone)
- Sv2a (synaptic vesicle glycoprotein 2a)
- Grik1 (glutamate receptor, ionotropic, kainate 1)
- Pnoc (prepronociceptin)
- Pak1 (p21 (RAC1) activated kinase 1)
- Htr6 (5-hydroxytryptamine (serotonin) receptor 6)

Exact source: GO:0014051
